Organism: Homo sapiens
Source: Harmonizome dataset Pathway Commons Protein-Protein Interactions
Set type: interacting protein
Association: protein-protein associations from low-throughput or high-throughput protein-protein interaction data
Measurement: association by data aggregation

Genes (16):
IGF2, IGF1, CXCL10, HNF1A, UBC, RTN4, CCL5, DSTN, INHBA, SDC1, RBBP8, ST14, CCL21, CHMP3, INS, VEGFA

Gene list: IGFBP7
insulin-like growth factor binding protein 7. This gene encodes a member of the insulin-like growth factor (IGF)-binding protein (IGFBP) family. IGFBPs bind IGFs with high affinity, and regulate IGF availability in body fluids and tissues and modulate IGF binding to its receptors. This protein binds IGF-I and IGF-II with relatively low affinity, and belongs to a subfamily of low-affinity IGFBPs. It also stimulates prostacyclin production and cell adhesion. Alternatively spliced transcript variants encoding different isoforms have been described for this gene, and one variant has been associated with retinal arterial macroaneurysm (PMID:21835307). [provided by RefSeq, Dec 2011] (NCBI Entrez Gene Database, 3490)
Link: http://www.ncbi.nlm.nih.gov/gene/3490
